Organism: Homo sapiens
Source: MSigDB 2026.2.Hs, Human Phenotype Ontology

Members (66):
- ABHD5 (abhydrolase domain containing 5, lysophosphatidic acid acyltransferase)
- ACTA1 (actin alpha 1, skeletal muscle)
- AFG3L2 (AFG3 like matrix AAA peptidase subunit 2)
- APTX (aprataxin)
- ATP2A2 (ATPase sarcoplasmic/endoplasmic reticulum Ca2+ transporting 2)
- CACNA1S (calcium voltage-gated channel subunit alpha1 S)
- CHCHD10 (coiled-coil-helix-coiled-coil-helix domain containing 10)
- COL12A1 (collagen type XII alpha 1 chain)
- COL6A1 (collagen type VI alpha 1 chain)
- COL6A2 (collagen type VI alpha 2 chain)
- COL6A3 (collagen type VI alpha 3 chain)
- COQ2 (coenzyme Q2, polyprenyltransferase)
- COQ4 (coenzyme Q4)
- COQ8A (coenzyme Q8A)
- COQ9 (coenzyme Q9)
- COX10 (cytochrome c oxidase assembly factor heme A:farnesyltransferase COX10)
- COX15 (cytochrome c oxidase assembly factor COX15)
- COX6A2 (cytochrome c oxidase subunit 6A2)
- COX6B1 (cytochrome c oxidase subunit 6B1)
- COXFA4 (cytochrome c oxidase associated subunit FA4)
- CPT2 (carnitine palmitoyltransferase 2)
- ENO3 (enolase 3)
- FASTKD2 (FASTK mitochondrial RNA regulator 2)
- GAA (alpha glucosidase)
- GABRA3 (gamma-aminobutyric acid type A receptor subunit alpha3)
- GYG1 (glycogenin 1)
- GYS1 (glycogen synthase 1)
- HMGCR (3-hydroxy-3-methylglutaryl-CoA reductase)
- ISCU (iron-sulfur cluster assembly enzyme)
- KBTBD13 (kelch repeat and BTB domain containing 13)
- KCNE3 (potassium voltage-gated channel subfamily E regulatory subunit 3)
- KCNJ18 (potassium inwardly rectifying channel subfamily J member 18)
- KLHL41 (kelch like family member 41)
- MIPEP (mitochondrial intermediate peptidase)
- MSTO1 (misato mitochondrial distribution and morphology regulator 1)
- MT-TE (mitochondrially encoded tRNA glutamic acid)
- MT-TN (mitochondrially encoded tRNA asparagine)
- MT-TS1 (mitochondrially encoded tRNA serine 1 (UCN))
- MYH7 (myosin heavy chain 7)
- MYPN (myopalladin)
- NDUFS4 (NADH:ubiquinone oxidoreductase subunit S4)
- NEB (nebulin)
- PDSS2 (decaprenyl diphosphate synthase subunit 2)
- PFKM (phosphofructokinase, muscle)
- PHKA1 (phosphorylase kinase regulatory subunit alpha 1)
- PHKA2 (phosphorylase kinase regulatory subunit alpha 2)
- PHKB (phosphorylase kinase regulatory subunit beta)
- PHKG1 (phosphorylase kinase catalytic subunit gamma 1)
- PHKG2 (phosphorylase kinase catalytic subunit gamma 2)
- PNPLA2 (patatin like domain 2, triacylglycerol lipase)
- PYGM (glycogen phosphorylase, muscle associated)
- SCN4A (sodium voltage-gated channel alpha subunit 4)
- SCO1 (synthesis of cytochrome C oxidase 1)
- SCO2 (synthesis of cytochrome C oxidase 2)
- SDHA (succinate dehydrogenase complex flavoprotein subunit A)
- SELENON (selenoprotein N)
- SLC22A5 (solute carrier family 22 member 5)
- SMPD1 (sphingomyelin phosphodiesterase 1)
- STAC3 (SH3 and cysteine rich domain 3)
- SUCLG1 (succinate-CoA ligase GDP/ADP-forming subunit alpha)
- SURF1 (SURF1 cytochrome c oxidase assembly factor)
- TACO1 (translational activator of cytochrome c oxidase I)
- TPM2 (tropomyosin 2)
- TPM3 (tropomyosin 3)
- TRMU (tRNA mitochondrial 2-thiouridylase)
- TTN (titin)

Gene set: HP_ABNORMAL_MUSCLE_TISSUE_METABOLITE_CONCENTRATION
Abnormal muscle tissue metabolite concentration
Exact source: HP:0034370
